LungNotCaner_Kent08_12genes
Homo sapiens, GeneSigDB

Table 1c. Gene expression fold change of significantly regulated microarray genes: anti-oxidant group* *Genes shown had 2-fold change and p < 0.01. Gene Affymetrix IDs are shown.

Tissue: Lung Not Caner
Study organism: Human
Platform: affy_U133Plus2
Source paper: PMID 18358739, Table1c1

Genes (8):
- AKR1C2 (aldo-keto reductase family 1 member C2)
- GCLM (glutamate-cysteine ligase modifier subunit)
- HMOX1 (heme oxygenase 1)
- MT1M (metallothionein 1M)
- MT2A (metallothionein 2A)
- NQO1 (NAD(P)H quinone dehydrogenase 1)
- NQO2 (N-ribosyldihydronicotinamide:quinone dehydrogenase 2)
- SOD2 (superoxide dismutase 2)
